Transcription factor: Maff (Maf bZIP transcription factor F)
Species: Mus musculus
Database: UniBind robust binding sites
Method: ChIP-seq peaks with a well-placed motif match, within 1000 bases of a transcription start site; from most of the collection's experiments

Genes with a site, most supported first (798):
Ly96, ENSMUSG00000101223, Gm28199, ENSMUSG00000083064, ENSMUSG00000077516, Aldh9a1, ENSMUSG00000095752, Gm10522, Ifi204, Gm37800, Gm16897, Srgn, Igf1, Gm18391, Snora9, Snhg15, Kcnab3os, Blmh, Ksr1, Adap2os, Mafg, Cox16, Gm48771, Ighv1-47, ENSMUSG00000083667,
Rreb1, Dok3, Ptdss1, Mterf3, ENSMUSG00000114522, Gm5086, ENSMUSG00000042590, Anxa7, Fgf9, Ccdc122, Lacc1, Gm34643, ENSMUSG00000114980, Gm49031, Otulinl, 9430069I07Rik, ENSMUSG00000115829, Gm22488, Plec, Scrt1, Pla2g6, Dazap2, ENSMUSG00000097093, Tnp2, ENSMUSG00000093897,
Fgd4, ENSMUSG00000117359, Mir6360, Smim3, Pcyox1l, Zfp407, Or4d6, Mrc1, Bbln, ENSMUSG00000106994, Gm13590, Fmn1, ENSMUSG00000085448, Morrbid, Mmp9, Zfp267, ENSMUSG00000105258, P2ry12, 4931440P22Rik, Arl14, ENSMUSG00000097299, ENSMUSG00000097539, Gstm4, Gm43524, 1700055D18Rik,
Zbtb5, Slc25a51, Hacd4, Eva1b, Samd11, ENSMUSG00000111895, Dbf4, Magi2, Rnf32, Gm42711, Gm42571, Wdfy3, ENSMUSG00000106492, Aff1, Gm42780, Rasal1, Gm43661, Ccl24, 2210408F21Rik, Vmn1r39, Ptcd3, A430078I02Rik, Tmcc1, ENSMUSG00000107728, Ryr1,
1700020L13Rik, Wdr62, Gm44573, ENSMUSG00000076036, Gm44861, Gm15412, ENSMUSG00000086414, ENSMUSG00000099803, Nupr1, Gm45683, Lsp1, Gm32568, Zswim4, Rad23a, Gm27169, Nfat5, Mmp13, Ei24, Tbcel, Layn, ENSMUSG00000093759, Sltm, Gm47131, Dgat2l6, Ptp4a1,
Arhgef4, Aox1, Xrcc5, Gm37931, Slc11a1, Tmem37, Gm37510, Mgat5, Creg1, Gm15480, Plekhg1, Fbxo30, ENSMUSG00000088165, Snx3, Scml4, Gm17148, ENSMUSG00000052426, Mgat4c, Tbk1, Slc22a4, Slc36a1os, Snord118, Gm12306, Ccl12, Cltc,
ENSMUSG00000088259, Ftsj3, Psmc5, Nol11, Ccdc40, Tbc1d16, Aspscr1, ENSMUSG00000089441, Pnpla8, Gm47096, Tmem179, Epdr1, Sfrp4, Hfe, Gm11365, Gm47150, Gm34466, Gm28557, Gm31219, 3830408C21Rik, Ghitm, Gm49204, Ang2, Mir6539, Gm49282,
Gm10384, Pced1b, Hapstr1, Gm49631, Gm7043, Zfp52, 9330136K24Rik, Adgre1, Rasgrp3, Cdc42ep3, ENSMUSG00000073647, Cep120, Adnp2, Slc25a45, Rtn3, Slc3a2, ENSMUSG00000117964, Lipn, ENSMUSG00000085087, ENSMUSG00000108210, Slc39a13, Gm29010, Nanp, Pxmp4, Gm14221,
Cd1d1, Mllt11, Csf1, Arsj, Tifa, Ufl1, Txn1, ENSMUSG00000052767, Prdx1, Il6, Gm43020, ENSMUSG00000106706, Cxcl10, Gm42714, Gm22557, Bicdl1, Gm43412, Gm43397, Tfec, Tbxas1, Tax1bp1, Gm43966, ENSMUSG00000108371, Gm44227, Clec4a2,
Gabarapl1, ENSMUSG00000097675, Ptpro, Zfp324, Napa, Gm25134, Svip, Gm44648, Gm57854, Gsr, Polr2c, Cdh5, Nqo1, Gm31718, Gm37842, ENSMUSG00000111629, Clk3, Parp16, Sgk3, Eloc, D030040B21Rik, Gm37127, Ctdsp1, Psmd1, Ugt1a5,
1700067G17Rik, Pla2g4a, Rnasel, Atp1b1, ENSMUSG00000088246, Cox20, ENSMUSG00000086350, Gm37177, Capn8, Esr1, Tnfaip3, Ranbp2, Trpm2, Sirt6, Ankrd24, ENSMUSG00000112110, Gm48851, Gm36208, Baz2a, ENSMUSG00000093006, Mir22, ENSMUSG00000083161, Slfnlnc, Plekhh3, Arsg,
Slc16a6, ENSMUSG00000085636, Slc66a3, ENSMUSG00000112865, Snx13, Gm24233, Gm17195, Fos, Gtf2a1, Gskip, ENSMUSG00000093765, H2ac14-ps, ENSMUSG00000105238, H2bc14, Secisbp2, Mocs2, 4833420G17Rik, Oxsm, Gm56724, Ldb3, Gm26328, Nuggc, Trim35, 1700001G11Rik, Rhobtb2,
Gm24041, ENSMUSG00000098308, Adck5, Gm49490, Gtpbp1, Apobec3, Aco2, Phf5a, Gm49489, Atf1, Gm15835, Abcf3, Gm15760, Rcan1, Gm49723, Pcp4, Zfp945, Capn15, 1700022N22Rik, Gm50244, Pkdcc, Mtpap, Usp14, Stx3, Fam107b,
Gm13481, Stam2, Mtln, Sirpa, Acss2, Rab5if, Serinc3, 0610039K10Rik, Ube2v1, Ca13, Lrrc31, Slc7a11, B430305J03Rik, S100a4, Cdc42se1, Gclm, Gm43010, Gbp2b, Bcl10, ENSMUSG00000055216, Plin2, Ago3, C1qb, ENSMUSG00000103366, Gm9768,
Gm43611, Cox18, Spp1, Gm42793, Atp2a2, ENSMUSG00000106190, Pon3, Smo, Smkr-ps, Tmem209, Ssmem1, Lncpint, Mkln1, Mkln1os, Tmem140, Ccdc126, Gm44418, ENSMUSG00000081805, Cyp2b23, Gm20479, Gm26920, Zfp566, Gm12758, ENSMUSG00000086526, Slc7a9,
Cd33, Kcnc3, ENSMUSG00000109491, Ldha, Tnrc6a, Tial1, Kcnq1ot1, Ankle1, Mlkl, Zfp1, 4930540M03Rik, Shfl, Herpud2, Gm29642, Sh2d7, 2300009A05Rik, Gm16759, Spg21, Tmem42, Gm9856, Gm49323, Kdm6a, Renbp, ENSMUSG00000101644, Slc40a1,
1700066M21Rik, 4930558J18Rik, Agfg1, ENSMUSG00000093782, Gm37959, Itm2c, Gm37447, Ugt1a7c, Or9s13, Serpinb12, Gm8089, Gm24553, Syt2, Gm26783, Shcbp1l, ENSMUSG00000103771, Gm26224, Gm22357, Snord78, Gm22489, Gm23212, Mir214, F5, ENSMUSG00000091393, Atf6,
ENSMUSG00000053925, Cfap45, Gm37018, ENSMUSG00000104464, Gm37432, Gm32250, Gm30906, L3mbtl3, ENSMUSG00000097742, Cdk19, Zbtb24, Gm48061, Gm5950, Gja1, Zwint, Dnmt3l, Pdxk, Midn, ENSMUSG00000090200, Lta4h, Thap2, Mdm2, Gm48118, ENSMUSG00000086499, Ptges3,
Cd63, Nf2, Ewsr1, Rhbdd3, ENSMUSG00000103828, Meis1, Aftph, Bcl11a, Lcp2, Gm12148, Gm12165, Mrnip, Sqstm1, G3bp1, Pmp22, Tnfsf13os, Kctd11, Nlrp1b, Mir22hg, Glod4, Mrm3, Nufip2, Gm11537, ENSMUSG00000085586, ENSMUSG00000093004,
Atp6v0a1, Tmem106a, ENSMUSG00000082706, Nploc4, Rock2, Pdia6, Gm46317, Sipa1l1, ENSMUSG00000097081, ENSMUSG00000113926, Akt1, ENSMUSG00000053499, H3c6, Mir6368, Gm17083, ENSMUSG00000114843, ENSMUSG00000080454, Hk3, Cdc14b, 1810034E14Rik, Zfp759, Zfp429, Tnpo1, Itga1, Gm49395,
Gm47794, Ngly1, Sec24c, Ndst2, Gm47601, Dennd6a, Nt5dc2, Ang6, Fbxo34, Gm49342, Pnp, Mir686, Thtpa, Spryd7, Selenop, Gm49095, Oxr1, Zfat, Slc45a4, Slc39a4, Rpl8, Tnrc6b, ENSMUSG00000091492, ENSMUSG00000080527, Csdc2,
Pacsin2, Gm22818, Mapk8ip2, Gm49437, ENSMUSG00000116506, Kcnh3, Gm49478, ENSMUSG00000084304, Hmox2, Gm25805, Dvl3, Map3k13, 1300002E11Rik, Etv5, 9230117E06Rik, Rtp4, Pcyt1a, Csta2, Gm9968, Rpl24, Gm28037, Tomm70a, Snx9, Fpr1, Pkd1,
Rab40c, Gm16278, Gm36199, ENSMUSG00000117575, Pim1, ENSMUSG00000097305, Hsp90ab1, Gm14871, Tubb4a, Tnfsf14, Wdr43, Birc6, Gm50020, Fam98a, ENSMUSG00000117375, Socs5, Nrep, Gm10549, Dnajc18, Rps14, Seh1l, Gm26910, 4930445N18Rik, Gm30889, Ndufs8,
Top6bl, Mus81, ENSMUSG00000117966, Dpf2, Gm42067, Eml3, Rom1, Slc15a3, ENSMUSG00000118027, ENSMUSG00000100529, C730002L08Rik, Tmc1, D930032P07Rik, Brd10, Gm29946, ENSMUSG00000114235, Hectd2, Cpeb3, Blnk, Gm50187, Ccdc186, ENSMUSG00000043623, Fam204a, Gm37814, Prpf18,
Pfkfb3, Il36g, Gm13411, Sptan1, Dennd1a, Gm25081, Wipf1, Btbd18, Med19, Tmx2, Gm28635, Rtn4rl2, ENSMUSG00000084043, Cry2, ENSMUSG00000083009, Slc12a6, Spred1, Srp14, Ciao1, Tmem127, Cpxm1, Pank2, Gm11759, Gm20412, Lpin3,
Gm16751, Prex1, A530013C23Rik, Gm14237, Zfp217, Rtel1, ENSMUSG00000088229, C030034L19Rik, Rpl22l1, ENSMUSG00000103827, Mynn, Cetn4, Bbs12, Gm43439, Pgrmc2, 5031434O11Rik, Gm38200, Cog6, P2ry1, ENSMUSG00000104333, Shc1, Nup210l, Gm42743, H3c13, Gm20628,
H2bc18, Lix1l, Vangl1, 4930564D02Rik, ENSMUSG00000088185, Gm42457, Gm42893, Gm30484, Gm43724, Eif4e, Mir1956, Pdlim5, Lmo4, Gm43833, Rabggtb, ENSMUSG00000065463, Gm43400, ENSMUSG00000085295, 4930480G23Rik, Creb3, ENSMUSG00000084404, Pakap, Patj, ENSMUSG00000086096, Cc2d1b,
Gm12743, Mir761, Med8, Szt2, 1700021L23Rik, Pnrc2, Hmgcl, ENSMUSG00000101493, Casp9, ENSMUSG00000097871, Cdk14, Gm22054, Chpf2, Gm43850, Gm42482, Uchl1, Uchl1os, Gm43717, Clock, Cdkl2, ENSMUSG00000088949, Arhgap24, Gfi1, Gm43592, Pitpnb,
ENSMUSG00000094377, ENSMUSG00000096243, Gm15690, Arpc3, Mir25, Mir106b, Mir93, Nxpe5, Gm15408, Arf5, Gm14528, Gm20730, ENSMUSG00000107943, Snx10, Hoxa9, 2610300M13Rik, Vmn1r33, Loxl3, Dok1, Gm44415, Gm44278, Foxp1, Gm16556, Gm17088, Mgst1,
Pik3c2g, Tarm1, C5ar2, A930016O22Rik, ENSMUSG00000087371, Zfp84, Zfp719, Gm45564, Grwd1, ENSMUSG00000110020, Ptpn5, Klf13, Gm45162, Art2b, Folr1, Zfp143, ENSMUSG00000073867, Stx4a, Mki67, Bet1l, Ric8a, Gm45785, Pgghg, Tnfrsf26, E230032D23Rik,
Cttn, Mcf2l, Wrn, 2500002B13Rik, Or2z9, Gm30329, Tbc1d9, ENSMUSG00000074228, Gm18001, Wdr83, Wdr83os, Gm45640, ENSMUSG00000110710, Phaf1, ENSMUSG00000054069, Utp4, Chtf8, Derpc, Psmd7, Aars1, Osgin1, Tomm20, Kbtbd3, Aasdhppt, Casp1,
Maml2, Gm48142, Gm19174, Gm48272, Slc37a2, Or8g2, ENSMUSG00000111241, Gm48719, Adpgk, Fem1b, Dis3l, Gm7265, Gm47800, ENSMUSG00000102097, Lrrfip2, ENSMUSG00000111364, Xirp1, Gm47128, Gm2774, Ikbkg, Arhgef9, ENSMUSG00000098262, Gm14860
